Organism: Homo sapiens
Source: ChEA3 tissue library, fibroblast
Content: genes co-expressed with the factor in samples of this tissue

Co-expressed genes (300):
CAPZA1, CSNK1A1, LSM12, C6orf62, PAFAH1B2, TBL1XR1, TSPYL1, AXL, RAP2B, CHP1, SRSF6, TOR1AIP2, TRA2A, ARF6, EIF4EP2, BICC1, GLTP, MIER1, PPP1CB, NUDT19, SEC22B, DDAH1, CTTN, SNRPEP2, RP11-111F16.2,
TMEM33, DNAJC3, TOB1, SAR1A, MAPK1IP1L, EIF2S3, MORF4L1, DPYSL2, TXLNA, SPCS2P4, STRN3, HSP90AA6P, TRIM59, SFTPB, MARCKS, PSG10P, PIP4K2A, ANP32E, UBE4A, EIF4E, KCNC2, PSME2P2, CACUL1, RP11-611O2.3, TMEM209,
TMEM41B, PTEN, TLK1, DOCK5, THRAP3, LIN7C, FNIP1, PRSS40A, RP11-665C16.9, RWDD2B, MTPAP, PRXL2C, MDS2, PPP2R5C, GGT6, PTPN7, NYAP2, HYAL4, RP11-288E14.2, LYL1, ARID5B, RP11-572P18.1, CD44, RAB21, RP11-362F19.2,
SAR1B, NR1I3, SLC39A9, DMBT1L1, PAN3, SLC22A11, MOB1A, PDS5B, RBMS3, RP11-85G20.2, NLRP12, MZB1, SIDT1, DGKB, ZNF345, APOC1P1, RP11-64K7.1, PHACTR2, SRPRB, ZDHHC8BP, RSPH10B, CEACAM22P, NDUFV2P1, EYA3, ACER1,
RP11-9D8.1, AGXT, CNOT9, RP11-234B24.6, RSPH10B2, NACA3P, SMU1, AP002962.1, TASL, SLC25A5P1, EEF1GP1, SLC39A11, ANXA2P1, BAG4, CTB-134H23.3, BLOC1S3, CYP2B7P, RAB33B, PCNP, AC156455.2, EEF1A1P25, IAH1, ARHGDIG, SLC47A2, TAPBP,
LCLAT1, OTUD6A, CFAP97D1, NOS2P3, CIROZ, PCDHGA8, FTLP2, RAP2C, PRDX3, ERO1A, CTD-2547L16.3, COMMD8, DCUN1D4, EEF1A1P2, THUMPD1, EIF1AY, IFT25, DCUN1D1, RPL36AP15, AC006386.1, AC012005.1, OPN1SW, RP11-809N15.3, FTL, CYP20A1,
PNPO, VWA5B1, TRAPPC2, RPS16P9, CAMK2D, ING3, ETNK1, SKP1, YWHAQP5, FAM114A1, EDEM1, LILRA6, SNX5P1, MKRN9P, TMEM105, TNFSF14, RPL7P58, SYCP1, RAET1K, TMEM52B, PLA2G2D, RPL21P127, NBPF17P, FOS, SEC14L4,
SLC30A2, GLRXP3, RP11-49K24.6, CFAP107, DEDD, WBP2NL, FUT6, LILRB1, FMO5, XRRA1, ARRDC3, CLEC7A, INO80D, TCF23, GAPDHP2, STRC, CAGE1, AC067945.3, IL23R, SH2D6, PRRG4, PRELID3B, ATP1A4, AC079834.1, NAA20,
RP1L1, SGSM1, ATP5F1EP2, PDE6A, EEF1A1P8, RP11-378G13.2, PDXDC2P, SRGAP2C, OR4A14P, SLC15A2, CABP4, CELA2A, ANKRD45, EEF1A1P36, ARHGAP15, TCERG1L, RPL5P8, PBOV1, TMEM14A, CASP2, CNEP1R1, PRR19, EIF2S1, PSMB4, SLIRP-OT1,
ZFX, CCL22, PPP3CA, PPP6R3, WDR93, AKR1D1, CR1, SLC14A2, RUNX1T1, PTBP2, CLEC4C, RP11-405L18.4, FAM9B, FKBP1C, DIPK2A, ZNG1A, CDH17, PIGBOS1, AL365202.1, COLGALT1, CD300LG, RP11-74M13.4, GAPDHP74, ATP6V0D2, IYD,
KLRC1, ACSM2A, RP1-179N16.3, AC006011.4, GLIPR1L2, ZNF662, RP5-1000K24.2, ERGIC2, IARS2P1, ATP5F1C, MYO1F, RP11-307A17.2, HPSE, DMC1, RASSF6, SOX7, MRLN, RPL3P9, LAMB4, CDC26, ZNF518B, MIOX, TMPRSS13, CLEC4M, RPSAP53,
RPL21P111, IFITM2, C1orf56, NPM1P42, ATP1B4, RGS13, WNT9B, SKIL, UBE2B, RAB3D, RP11-229M1.2, TWSG1, RPL21P129, PINLYP, ANKRD40, RP11-203I2.2, CFAP221, LILRA2, BROX, URGCP-MRPS24, ANXA2, ZKSCAN3, SLX4IP, RP11-267J23.1, AC110926.4

Transcription factor: AEBP2 (AE binding protein 2)
